Organism: Homo sapiens
Source: ChEA3 tissue library, upper GI
Content: genes co-expressed with the factor in samples of this tissue

Co-expressed genes (300):
SPMAP2L, SLC6A7, URAD, SRD5A3P1, RP11-47A17.2, GAL3ST2, RP11-434H6.2, ZNF965P, NXPE1, MUC2, RP11-578F21.6, AC024060.1, RXFP4, FOXE3, TMEM72, ELOA2, RBMXL3, RP11-382N13.3, SDHDP2, HIRAP1, NXPE4, RP11-697N18.2, GSG1L, CHAT, ALG1L8P,
PCDH8P1, KB-1247B1.1, AC104073.1, BCRP8, RPS3P2, CCDC92B, PRB1, DUSP8P2, RP11-241M13.2, KCNA6, AC017028.1, RP11-212F11.1, GP9, GPT, RP5-998G20.1, CHCHD4P4, PVRIG2P, RP11-148O7.2, UGT1A13P, NEU4, FKBP1AP2, FAM47A, RP11-77K12.1, KIR3DS1, CDC42EP3P1,
CDX2, SOWAHA, CTC-344H19.6, RP11-7G12.2, PCK1, AC129492.1, RP11-15J10.9, RP11-328P23.3, CDX1, TRBV29OR9-2, WNK2, CEACAM16, GRIN1, RP11-95J11.1, H3-4, RP5-1061H20.3, YR211F11.2, AC092384.1, AGGF1P6, ZNF511-PRAP1, MYL6BP1, RP11-43P8.2, AC005838.2, DDI1, AC018867.1,
SLC32A1, RP11-451H23.1, RP11-172C16.5, AC096649.1, MTCO3P9, CTB-25J19.1, ITIH3, TMEM238, RP11-62C3.10, DISP2, RP11-560G2.2, RP11-440E5.1, SP8, ANGPTL8, NRSN1, RP11-613E4.4, FCGBP, REPS2, MYO7B, DADB-127H9.10, AMN, DGKQ, YTHDF1P1, WFDC6, DGKZP1,
OAZ2, RETNLB, RP11-407N17.2, HAND1, HTATSF1P2, PROB1, STUM, AIFM3, CA7, RP11-823P9.3, CTAGE14P, CTD-3222D19.2, LGALS4, RP4-659I19.1, PHGR1, RP11-343B22.2, OMP, SPACA4, KCNJ9, RP11-641C17.1, FOXD2, RP11-795J1.2, TYRO3P, HOXA11, RP11-172C16.4,
KLK15, ARHGEF10L, CES3, RP11-349G13.3, RP11-255H23.5, RP11-141C7.3, ABCG8, AJM1, RPL35AP30, LEFTY1, OR2A13P, PPP2R2DP1, RP11-346C16.2, CDHR1, H2AZP6, MYO1D, C17orf100, PTGDR, PCNAP1, ZFHX3, LA16C-360H6.2, UGT1A9, TUBAL3, NPY4R, ABR,
ANKRD30BL, RP11-12J10.3, EIF4HP2, RNF113B, SKOR2, ACSS2, GULOP, LETM1P2, NRARP, TRAJ33, UBE2FP1, RP11-1007J8.1, RP11-379I19.2, ZIC3, PRELID1P3, AGGF1P2, LLGL2, USP35, TPM3P7, RP11-678G14.5, SNRNP70, SBF1P1, EPPK1, RP11-780M14.1, GUSBP8,
PADI2, TRPM4, CDSN, NEURL1, CC2D1A, RP11-807H22.6, CCDC87, SLC25A6P3, MYH14, RAB19, HSD11B2, NOTCH1, RP11-314N13.10, BUB1P1, BICDL2, ATF4P3, RP11-357K9.2, DUX4L9, KCNV2, RP11-169D4.4, SH3GL1P2, ATP2A3, CCNJP2, MPST, ANO7,
THEM6, AC114812.5, GAPDHP27, RP11-476C8.2, CAPN15, RP4-800G7.3, RP11-110J1.2, HOXC12, NHERF4, HMGA1P2, RP11-443P15.2, CTD-2266L18.1, IL17RE, TFAP2E, NXPE2, MYO9B, RP11-208G20.3, MAB21L2, RP11-424M22.1, RP11-497H16.5, CTD-2547E10.3, AC009299.5, SPIRE2, LRRC26, CLDN3,
RP11-80H5.5, LDHD, ARL2BPP7, RP4-775C13.2, AC133644.3, SATB2, ZZEF1, BEST2, BAIAP2L2, RP11-354B3.1, DTX2P1, GNG10P1, SLC34A3, RP11-181D18.4, VPS51, MS4A12, ITPKA, CTD-2012J19.1, HNRNPUL2-BSCL2, KRT19P6, ENTPD8, TNRC18, RABL6, ZNRF2, RP11-525G12.1,
RP11-666F17.2, RP11-178C3.8, WFDC13, ZBTB7A, EPS8L3, AC024937.4, CTC-398G3.6, TRIM15, RP11-131O15.2, REXO1, BTF3P12, AC019206.1, LONRF3, KIFC2, CRACR2B, CHRNA10, SACK1E, RP11-49C9.2, EFNA2, FBXL8, CHP2, ACADS, GAK, HS3ST4, GPR75-ASB3,
DDTP1, ITM2C, TNFRSF14, HR, POLR2KP2, CFD, RP11-98J23.1, RP11-731D1.1, RAET1M, RAD51L3-RFFL, SDHAP1, ADCY6, CROCC, QTRT1P1, PKD1P1, AC003005.4, RP11-15E1.6, MYO1A, RP11-160A9.3, TEP1, RPEP3, RP11-702C7.1, CTC-507E2.2, RP11-573M3.3, FOXF2

Transcription factor: ATOH1 (atonal bHLH transcription factor 1)
